Organism: Saccharomyces cerevisiae
Source: YeastEnrichr library GO Biological Process 2018
Set type: genes annotated to a Gene Ontology biological process

Genes (18):
AVT7, JEN1, AVT1, BAP2, BAP3, SHR3, DIC1, TNA1, AGP3, YHM2, TAT1, DIP5, GAP1, GNP1, AGP1, BTN2, AQR1, AUA1

Gene list: carboxylic acid transport (GO:0046942)
